Organism: Homo sapiens
Source: ChEA3 tissue library, hematopoietic
Content: genes co-expressed with the factor in samples of this tissue

Co-expressed genes (300):
SP8, PLCG2, SERPINB2, H1-4, SEMA6B, PPEF2, RIMBP3C, THBS1, HIC1, H2AC21, H2AC20, ZNF354B, ZFHX3, NRSN1, HELZ2, RP3-522J7.5, AHR, RP11-666F17.2, SRC, ARF1P2, MARCKSL1P1, H2AC13, CDHR5, AIG1P1, DMXL2,
RP11-272L13.4, H2AC7, RP11-17E4.1, H2BC4, H2AC18, RP11-239C9.1, RXFP4, CTD-3222D19.2, RTEL1P1, H2AC15, UBR4, SLC9A8, RP11-466H18.1, KRT8P46, RALGDS, ADAM8, H2BC17, RP11-123C21.3, FNDC3B, JARID2, H2BC18, PCNX1, RP11-629O1.3, H3C7, SBNO2,
GNA15, H2BC21, OGFR, H4C11, H2BC5, OR11M1P, NKX2-3, PIK3R5, H1-2, H3C11, PIM3, PDCD1, PID1, FZR1, SOCS3, GTPBP1, ATP8B4, DYRK1A, CDCA4P4, RP11-677N16.1, H3C15, H3C14, DENND3, GOLGA2, FLNA,
KDM5C, MAMDC4, RP1-34B20.21, LINGO3, ABHD2, CHMP4BP1, H1-5, H2AC6, MTCO3P19, AC124914.3, PLEKHO2, DENND5A, UBE2V2P4, H2BC13, H2BC11, H2BC12L, NAMPT, RP11-34E5.4, CD300E, MYO1G, ZEB2, LIMD2, CSNK1G2, JUNB, NOTCH1,
CEBPB, RTEL1-TNFRSF6B, ZDHHC4P1, H1-10, PHRF1, DOCK2, SLC6A6, NUTM2B, CT45A10, SMCHD1, H3C1, IGHD3-10, RP11-216P6.2, RP11-767L7.2, RP11-447E20.1, C20orf204, CYBA, H1-3, AREG, PLEC, PRR7, H2AC8, RNF213, EHD1, DDI1,
RP11-274B21.1, GLRX5, HTR7, ACSL1, SLC16A3, RPL26, IGHD2-8, NINJ1, H2AC4, H3C2, ATP11B, NDUFB4P6, KLF13, RPS24, CD93, RP11-397P13.6, BACH1, RP11-309L24.4, CT45A8, RP11-958N24.1, GRK6, IGHD3-16, HOXB4, TMEM14EP, RGPD2,
CCDC71L, RELT, RPL12P5, RP11-506H20.2, SRGN, EEF2, NFKB2, RP11-473O4.1, RPL23AP42, HERC1, TMEM259, RRBP1, ZNF787, RP11-575G13.2, PIK3CG, RP11-691F15.1, DOCK4, BRD1, IGLVIVOR22-2, TNIP1, HIPK2, H2AC16, ARHGEF2, RPL35, ITPRID2,
LRRC37A15P, VCAN, MAP7D1, PWWP2B, HECTD4, H2AC17, GRINA, MACF1, TMCC2, EIF4B, CAT, AKAP8L, H2AC14, RPL32, MTMR10, SH3BP2, AL513122.1, PREX1, RP11-302M6.4, CTDP1, HGS, WASH5P, TNRC18, SP3, CHPF2,
SMG1P1, NCKAP1L, CHST2, WDR74, MACROH2A1, SMG1, PDE3B, RNF19B, PICALM, RLIM, RAPGEF1, RP11-451F14.1, PLEKHM2, TSNAX-DISC1, RPS17, AC106883.1, RPL17, SLC15A3, PVRIG2P, BRAT1, CT45A9, RP11-392E22.9, H3C13, ZNF460, RP1-47A17.1,
H2BC10, FREY1, AL136097.1, H3C8, AP5Z1, MYCLP1, SAMD11P1, TAS2R41, H2BC12, ARSI, NUP98, ARFGEF2, UBQLN1, RP11-106M3.2, MAFK, HS3ST4, CPD, LEMD2, AP000769.1, SAPCD2P3, ARHGAP4, FIGNL2, RPL27P12, IL9, SUN2,
CT45A1, SMG1P3, AC005559.3, H3C12, CPSF1P1, RPL4, CARD19, EPB41, SEPTIN7P6, GRIFIN, SH3BP5L, NFKBIA, STK10, BRPF1, ACADVL, IFNGR2, H4C4, AKAP17A, CHST11, RPS6, PPM1F, AC121251.1, MAFA, HOXA6, PNRC1,
MGAT4B, H2AC12, RFLNB, CYTIP, PLLP, RANBP2, PARP8, PIM1, SFPQ, PKD1P1, H2BC3, AC091069.1, CORO7, NFAT5, RPL12, KRTAP4-16, ARHGAP45, SNX18, SAMSN1, EIF2AK2, CAPN15, H3C10, H3C3, TLR2, CTB-75G16.1

Transcription factor: FEZF2 (FEZ family zinc finger 2)
